Relations of Homo sapiens FOXL2NB in curated interaction databases, through Pathway Commons

FOXL2NB interacts with BRWD3 (BioGRID) [PMID 31753913].